microRNA set: Ssh1
Species: Mus musculus
Database: miEAA, miRTarBase mature

microRNAs (1):
- mmu-let-7b-5p
